3-methylglutaconic aciduria with deafness, encephalopathy, and Leigh-like syndrome
Danio rerio, Alliance of Genome Resources disease annotations

A 3-methylglutaconic aciduria that has material basis in homozygous or compound heterozygous mutation in the SERAC1 gene on chromosome 6q25.3.

Identifier: DOID:0110001
Synonyms: 3-methylglutaconic aciduria type 6; 3-methylglutaconic aciduria type VI; MEGDEL; MEGDEL syndrome; MGCA6; SERAC1-RELATED DISORDER
Parent terms: is a autosomal recessive disease; is a 3-methylglutaconic aciduria; is a syndrome; is a Leigh disease; is a Deafness
Evidence codes: IEA electronic annotation

Associated genes (1):
- serac1 (serine active site containing 1): implicated via orthology, IEA based on SERAC1 (Hsa), Serac1 (Mmu)
